Organism: Mus musculus
Source: miEAA, GO Annotations indirect mature

microRNAs (56):
mmu-miR-129-1-3p mmu-miR-129-2-3p mmu-miR-150-5p mmu-miR-1896 mmu-miR-1931 mmu-miR-1942 mmu-miR-1971 mmu-miR-1981-5p mmu-miR-19a-3p mmu-miR-19b-3p mmu-miR-297a-5p mmu-miR-297b-3p mmu-miR-297b-5p mmu-miR-297c-5p mmu-miR-29a-3p mmu-miR-3064-5p mmu-miR-3085-3p mmu-miR-329-3p mmu-miR-343 mmu-miR-344d-3p mmu-miR-344e-3p mmu-miR-3473c mmu-miR-350-3p mmu-miR-362-3p mmu-miR-369-3p
mmu-miR-374b-5p mmu-miR-3970 mmu-miR-410-3p mmu-miR-466a-3p mmu-miR-466b-5p mmu-miR-466c-5p mmu-miR-466d-3p mmu-miR-466d-5p mmu-miR-466e-3p mmu-miR-466f-3p mmu-miR-466h-5p mmu-miR-466i-3p mmu-miR-466i-5p mmu-miR-466j mmu-miR-466k mmu-miR-466l-3p mmu-miR-466l-5p mmu-miR-466m-5p mmu-miR-466n-5p mmu-miR-466o-5p mmu-miR-466q mmu-miR-467f mmu-miR-467g mmu-miR-511-3p mmu-miR-5127
mmu-miR-669c-3p mmu-miR-669m-5p mmu-miR-672-5p mmu-miR-679-3p mmu-miR-6908-3p mmu-miR-875-3p

microRNA set: methylcytosine dioxygenase activity (GO:0070579)
